Set: Echolalia
Species: Homo sapiens
Database: Harmonizome dataset DisGeNET Gene-Phenotype Associations
Description: A speech disorder that involves the automatic repetition of vocalizations made by another person. (Human Disease Ontology, DOID_4188)
Link: https://www.disgenet.org/browser/0/1/0/C0013528
Set type: phenotype
Association: gene-phenotype associations curated from genetic association studies
Measurement: genetic association by data aggregation from genome-wide association and other genetic association studies

Genes (39):
- C9orf72 (C9orf72-SMCR8 complex subunit)
- HDC (histidine decarboxylase)
- HGSNAT (heparan-alpha-glucosaminide N-acetyltransferase)
- TREM2 (triggering receptor expressed on myeloid cells 2)
- SLC25A13 (solute carrier family 25 member 13)
- PUF60 (poly(U) binding splicing factor 60)
- NAGS (N-acetylglutamate synthase)
- MAPT (microtubule associated protein tau)
- SLITRK1 (SLIT and NTRK like family member 1)
- SMARCA2 (SWI/SNF related BAF chromatin remodeling complex subunit ATPase 2)
- ITGB3 (integrin subunit beta 3)
- CHMP2B (charged multivesicular body protein 2B)
- RAI1 (retinoic acid induced 1)
- PSEN1 (presenilin 1)
- TCF4 (transcription factor 4)
- COL1A2 (collagen type I alpha 2 chain)
- ACTG1 (actin gamma 1)
- KRAS (KRas proto-oncogene, GTPase)
- CKAP2L (cytoskeleton associated protein 2L)
- SLC35C1 (solute carrier family 35 member C1)
- GRN (granulin precursor)
- FGFR1 (fibroblast growth factor receptor 1)
- PLEC (plectin)
- TMEM106B (transmembrane protein 106B)
- COX7B (cytochrome c oxidase subunit 7B)
- SQSTM1 (sequestosome 1)
- HERC2 (HECT and RLD domain containing E3 ubiquitin protein ligase 2)
- VCP (valosin containing protein)
- ACTB (actin beta)
- EHMT1 (euchromatic histone lysine methyltransferase 1)
- UBE2A (ubiquitin conjugating enzyme E2 A)
- NDUFB11 (NADH:ubiquinone oxidoreductase subunit B11)
- COL1A1 (collagen type I alpha 1 chain)
- FLCN (folliculin)
- AMER1 (APC membrane recruitment protein 1)
- HCCS (holocytochrome c synthase)
- ATP6AP2 (ATPase H+ transporting accessory protein 2)
- ADAMTS2 (ADAM metallopeptidase with thrombospondin type 1 motif 2)
- PPP3CA (protein phosphatase 3 catalytic subunit alpha)
